sulfonamides
Homo sapiens, Harmonizome dataset Phosphosite Textmining Biological Term Annotations

Set type: biological term
Association: protein-biological term associations by occurrence of biological term in abstracts of publications describing phosphosite on protein
Measurement: association by text-mining

Genes (115):
ACACA, ACACB, ACE, ADCY2, ADRB2, AKT1, ALOX5, AQP2, AQP5, AR, ATF1, ATM, ATP1A1, BAD, BCL10, BCL2, CACNG2, CAMK2A, CASK, CDK4, CEBPB, CORO7, CPEB1, CREB1, CRHR1,
CTTN, DLG1, DLG4, DYNLRB1, EGFR, EIF4EBP1, ERBB3, FLNA, FLT3, FOXO3, FXYD1, GRIA1, GRIN2B, GRM2, GSK3A, GSK3B, H3-3B, H3C1, HMGN1, JAK2, KCND2, KCND3, KCNJ1, KCNMA1, KDELR1,
LCP1, LYN, MAP2K1, MAP3K14, MAP3K7, MAPK1, MAPK14, MAPK3, MAPKAPK2, MC4R, MCL1, MLKL, MLXIPL, MTOR, MYL12B, NDUFS4, NEDD9, NFKBIA, NOS1, NOS3, PEA15, PLA2G4A, PLCB3, PLN, POLR2A,
PPM1B, PPP1CA, PPP1R12A, PPP1R13L, PRKAA2, PSMC5, PTK2, PTK2B, PXN, RAF1, RASGRP2, RELA, RGS14, RIPK3, ROCK2, RPS6, RPS6KA1, RPS6KA4, RPS6KA5, RPS6KB1, RYR2, SGK1, SHC1, SLC2A2, SLC6A3,
SLC9A1, SMAD2, SOX9, SPRY2, SRC, STAT3, STAT5A, STK11, SYN1, TBXA2R, TP53, TRPC6, TRPV1, TSC2, VASP
